Kinase: EGFR (epidermal growth factor receptor)
Organism: Homo sapiens
Source: KEA3, mentha library
Content: binding partners from mentha

Interacting proteins (1093):
AAMDC, AASDH, ABCA1, ABL1, ABL2, ACACB, ACADSB, ACOT9, ACSL3, ACTA2, ACTB, ACTN4, ADAR, ADRM1, AFG3L2, AGTPBP1, AHNAK, AHSA1, AHSG, AIFM1, AIP, AKAP12, AKAP17A, AKT1, AKT2,
AKTIP, ALCAM, ALDH3A2, ALDH7A1, ALDOA, ANKRD13A, ANKRD13B, ANKRD13D, ANKS1A, ANKS1B, ANO5, ANXA1, AOPEP, AP1B1, AP1G1, AP1G2, AP1M1, AP1M2, AP1S1, AP2A1, AP2A2, AP2B1, AP2M1, AP2S1, AP3S1,
APBA3, APBB1, APBB2, APBB3, APEX1, API5, APOB, APP, APPL1, APRT, AR, AREG, ARF4, ARF6, ARFGEF1, ARFGEF3, ARHGAP29, ARHGAP32, ARHGEF5, ARHGEF7, ARL1, ARMC8, ARMCX5, ARPC5, ARRB1,
ARRB2, ATAD1, ATF7IP2, ATIC, ATP1A1, ATP1B1, ATP2A2, ATP2B4, ATP5F1A, ATP5F1B, ATP5F1C, ATP6V1H, ATR, ATXN10, ATXN2, AURKA, AXL, BABAM2, BAG2, BAG5, BAIAP2, BBC3, BBS10, BCAR1, BCAR3,
BCLAF1, BECN1, BIRC2, BIRC3, BLK, BLM, BMX, BPTF, BTAF1, BTC, BUB3, BZW2, CALM3, CALU, CAMLG, CANX, CAP2, CAPN7, CAPRIN1, CASP1, CAV1, CAV2, CAV3, CAVIN1, CBL,
CBLB, CBLC, CBR1, CBX2, CBY1, CCAR2, CCDC146, CCDC47, CCDC50, CCDC60, CCDC88A, CCN2, CD2AP, CD300LB, CD44, CD58, CD59, CD82, CDC25A, CDC25C, CDC37, CDCP1, CDH1, CDH2, CDH5,
CDK1, CDK13, CEBPB, CEBPZ, CEMIP2, CEND1, CENPL, CEP104, CEP170, CES4A, CFL1, CHD5, CHD6, CHIA, CHMP4A, CIMAP1D, CIP2A, CIRBP, CISH, CKAP2, CKAP4, CKMT1B, CLCN5, CLNK, CLPP,
CLPX, CLTA, CLTCL1, CMTM8, CNBP, CNOT9, CNP, CNPY3, CNTF, CNTN2, COA3, COG1, COG4, COG5, COG6, COG7, COL17A1, COL1A1, COL1A2, COL9A3, COPA, COXFA4, CPVL, CRCT1, CRK,
CRKL, CSE1L, CSK, CSRP1, CSTA, CSTF3, CTCFL, CTDSPL, CTNNA1, CTNNA2, CTNNB1, CTNND1, CTSD, CTTN, CYLC2, CYS1, DARS1, DAZL, DBR1, DCN, DCTN2, DDX20, DDX5, DDX60, DEFA1B,
DERL1, DHFR, DHX16, DHX38, DHX9, DIP2A, DIXDC1, DNAAF5, DNAH7, DNAH8, DNAJA1, DNAJA2, DNAJA3, DNAJB11, DNAJB12, DNAJC13, DNAJC4, DOCK10, DOCK4, DOK1, DOK2, DOK4, DOK5, DOK6, DOP1A,
DOP1B, DPEP3, DPM1, DPP4, DRD2, DSG2, DUSP14, DUSP18, DUSP3, DYNC1H1, DYNC1LI1, DYRK3, E2F4, ECPAS, EDEM1, EEA1, EEF1A1, EEF1G, EFCAB3, EFNB1, EGF, EGFR, EHD4, EIF1AY, EIF2B2,
EIF2B3, EIF2B5, EIF3B, EIF3M, EIF4B, EIF4G2, EIF5B, ELP4, EMD, EML6, ENGASE, EPB41L2, EPHA2, EPHB4, EPN1, EPRS1, EPS15, EPS8, ERBB2, ERBB3, ERBB4, ERCC1, ERCC2, ERCC4, EREG,
ERRFI1, ESR1, ESRRB, EWSR1, EXOC2, EXOC3, EXOC4, EXOC5, EXOC6, EXOC6B, EXOC7, EXOC8, EXOSC3, EYS, EZR, FABP5, FADS2, FAF2, FAH, FAM186A, FANCC, FARSA, FASTKD4, FBL, FBLN7,
FBXO25, FBXO6, FDFT1, FDPS, FEN1, FER, FES, FGR, FHL2, FKBP4, FKBP5, FKBP8, FN1, FN3KRP, FOS, FOXO3, FRAT2, FRK, FUS, G3BP1, GAB1, GAB2, GABARAPL2, GABRA3, GAPDH,
GBF1, GCN1, GEMIN4, GEMIN6, GGCT, GIGYF2, GLUL, GNB2, GOLGB1, GOLM1, GOT1, GPATCH2, GPATCH8, GPM6B, GPR149, GPS1, GRAP2, GRB10, GRB14, GRB2, GRID1, GRIK4, GRK2, GRM4, GRN,
GSDME, GSN, GSTP1, GSTT1, H1-10, H1-4, H2AC1, H2AC19, H2AX, H2BC10, H3C12, H4C16, HACL2, HADHB, HBA2, HBEGF, HCFC1, HCK, HDAC1, HDAC6, HDAC7, HDGF, HEATR3, HEATR4, HECW2,
HEMGN, HERC1, HERC2, HEXD, HEXIM1, HGS, HIP1, HLA-A, HLA-B, HMGA1, HMGB1, HMGB2, HMGN2, HNRNPF, HNRNPH1, HNRNPK, HOOK2, HOXC10, HRNR, HSD11B1, HSD17B10, HSD17B12, HSP90AA1, HSP90AB1, HSP90B1,
HSPA1A, HSPA1B, HSPA1L, HSPA2, HSPA4, HSPA5, HSPA8, HSPA9, HSPB1, HSPD1, HTATSF1, HTR3A, HTT, HYCC2, IARS1, ICAM1, IDH2, IDH3G, IFT54, IGF1R, IGFBP2, IGFBP3, IGLL5, IKBKG, IL1RAPL2,
ILF2, ILF3, INCENP, ING4, INPPL1, IPO11, IPO13, IPO4, IPO5, IPO7, IPO8, IPO9, IQGAP1, IQGAP3, IRAK1, IRS1, IRS2, IRS4, ITGB1, ITGB2, ITGB4, ITIH2, ITK, ITPA, ITSN2,
JAK1, JAK2, JPT1, JUP, KATNBL1, KBTBD7, KCNQ1, KCTD9, KEAP1, KIAA1217, KIF1A, KPNA1, KPNB1, KRT1, KRT10, KRT14, KRT16, KRT17, KRT2, KRT3, KRT5, KRT6A, KRT86, KRT9, KRTAP10-9,
KRTAP15-1, KRTAP16-1, L1CAM, LAMP1, LANCL1, LANCL2, LAPTM4B, LAT, LCA5L, LCP2, LDAF1, LGALS1, LGALS3, LGALS8, LMBR1, LMNA, LONP1, LRIG1, LRIG2, LRP1, LRP8, LRPPRC, LRRC40, LRRC59, LRRK1,
LRRTM4, LSM14A, LTK, LTN1, LUC7L3, LYN, MAGED2, MAP1LC3A, MAP3K12, MAP3K14, MAP3K3, MAP4, MAP4K1, MAPK14, MAPK15, MAPK8, MAPK8IP1, MAPK8IP2, MAPK9, MAPKAPK3, MAPT, MARS1, MAS1, MAST1, MAST2,
MATR3, MCM3, MCM4, MCM5, MCM6, MCM7, MDH1, MEGF6, MET, MFAP1, MGARP, MGST1, MIER1, MIF, MLXIPL, MMP14, MMS19, MNMIP1, MOB4, MON2, MPV17, MPZL2, MRPL43, MRPL9, MRTO4,
MTBP, MTG1, MTMR8, MTOR, MUC1, MUC16, MYCBP, MYH9, MYO1B, MYO1D, MYO9A, NABP2, NADSYN1, NANS, NBEAL2, NCAM1, NCAPG2, NCAPH2, NCDN, NCK1, NCK2, NDFIP1, NDFIP2, NDN, NDUFA9,
NDUFS1, NDUFS3, NEDD4, NEK8, NELL1, NF1, NF2, NGLY1, NIBAN2, NLRP10, NOL6, NOSIP, NPHP4, NPM1, NQO2, NR3C1, NRG1, NSF, NSUN5, NT5DC2, NTHL1, NTRK1, NTRK2, NUCKS1, NUCLEOLIN,
NUDCD3, NUMB, NUMBL, NUP153, NUP85, NUP93, NXF2B, OAT, OAZ1, OLFM1, OPA1, OR2F2, OR2W3, OS9, OSMR, OTUD7B, P3H1, P4HB, PAGE3, PAK1, PAK4, PARP1, PCDHB11, PCDHGA3, PCNA,
PCNX1, PDAP1, PDCD6IP, PDE1C, PDGFRA, PDGFRB, PDIA3, PDK3, PDP1, PEX19, PFKL, PFKP, PGRMC1, PHGDH, PHLDA1, PICALM, PID1, PIGS, PIK3C2A, PIK3C2B, PIK3CB, PIK3R1, PIK3R2, PIK3R3, PIM1,
PIN4, PKM, PKP2, PLAA, PLCG1, PLCG2, PLCH1, PLD2, PLEKHA7, PLS3, PLSCR1, PLVAP, PML, PMM2, PNPLA2, POLDIP2, POLR2A, PON2, PPARG, PPARGC1A, PPIB, PPM1A, PPM1F, PPP2CB, PPP2R1A,
PPP2R1B, PPP2R2A, PPP2R3A, PPP2R5E, PPP5C, PPP6C, PPP6R1, PRCC, PRDX1, PRICKLE1, PRKACA, PRKAR1A, PRKAR1B, PRKCA, PRKCB, PRKCE, PRKCZ, PRKDC, PRKN, PRR14, PRSS42P, PSMA3, PSMA4, PSMA7, PSMD1,
PSMD2, PSMD4, PSPC1, PTCH1, PTEN, PTGDS, PTK2, PTK2B, PTK6, PTPN1, PTPN11, PTPN12, PTPN18, PTPN22, PTPN23, PTPN6, PTPN7, PTPRA, PTPRB, PTPRC, PTPRD, PTPRF, PTPRG, PTPRH, PTPRJ,
PTPRK, PTPRR, PTPRT, PTPRU, PXN, RAB11A, RAB18, RAB1A, RAB3A, RAB7A, RABGEF1, RAF1, RANBP1, RANGAP1, RAP1GDS1, RAPGEF1, RAPH1, RARS1, RASA1, RASA4B, RASGEF1B, RBM10, RBM25, RBM39, RBM41,
RCC2, RCN2, REEP4, RET, RFC4, RGS16, RGS4, RIN1, RIN2, RIOK1, RIPK1, RLIM, RNF115, RNF125, RNF126, RNF213, ROBO4, ROR1, RPA1, RPA2, RPA3, RPF1, RPL14, RPL17, RPL3,
RPL38, RPL4, RPL6, RPL7, RPLP2, RPN1, RPRD1A, RPS15, RPS18, RPS20, RPS26P11, RPS27, RPS3, RPS4X, RRAD, RSRC2, RUBCN, RUNDC3B, RUSC2, RUVBL2, RWDD1, S100A10, S100A11, S100A4, S100A7,
S100A9, SAAL1, SAMHD1, SCFD1, SCGB1D4, SCYL1, SCYL2, SEC13, SEC16A, SEC61A1, SEC61B, SEL1L, SELENOP, SERAC1, SERBP1, SERPINB12, SERPINB4, SERTAD4, SESN2, SETX, SFN, SFPQ, SGPL1, SGSM2, SH2B1,
SH2B3, SH2D1A, SH2D2A, SH2D3A, SH2D3C, SH3BGRL, SH3BGRL3, SH3GL2, SH3GL3, SH3KBP1, SHANK2, SHC1, SHC2, SHC3, SHC4, SLA, SLA2, SLC13A5, SLC25A3, SLC25A5, SLC39A11, SLC39A7, SLC3A1, SLC3A2, SLC45A2,
SLC45A4, SLC5A1, SLC7A5, SLC9D1, SLCO3A1, SLFN11, SLITRK3, SMC1A, SMC2, SMC3, SMG1, SMIM5, SMURF2, SNAP25, SNCA, SNRPA1, SNRPD1, SNRPD2, SNRPF, SNX1, SNX2, SNX29, SNX4, SNX6, SNX9,
SOCS1, SOCS3, SOCS4, SOCS5, SOCS6, SORBS2, SOS1, SOS2, SPAG7, SPAG8, SPARCL1, SPATC1L, SPCS2, SPEN, SPRR1A, SPTLC1, SRC, SRPRA, SRRM1, SRRM2, SRRM4, SRSF11, SRSF2, SSB, SSBP1,
SSH1, SSR1, SSR4, SSRP1, ST8SIA4, STAM2, STAP2, STAT1, STAT2, STAT3, STAT5A, STAT5B, STIL, STIP1, STOM, STRAP, STUB1, STX17, SUB1, SULT1A1, SUPT5H, SUSD1, SWT1, SYK, SYN1,
SYT17, TAB1, TAF4, TCIRG1, TCOF1, TCP1, TECR, TEKT2, TELO2, TFRC, TGFA, TGFB1, THADA, THEM6, THOP1, TIMM23, TIMM50, TJP1, TLN1, TLR2, TLR4, TM9SF3, TMBIM1, TMEM25, TNC,
TNFRSF1A, TNIK, TNK2, TNPO1, TNPO2, TNPO3, TNS3, TNS4, TOM1L1, TOMM70, TOP1, TOPAZ1, TOR4A, TPI1, TPM1, TPM3, TPM4, TPP1, TRA2B, TRAF2, TRAFD1, TRAPPC3, TRHDE, TRIM23, TRIM28,
TRIM29, TRIML2, TRMT10C, TRPM3, TRPV1, TSG101, TSTD2, TTC27, TTI1, TTI2, TTN, TUBA1A, TUBA4A, TUBB, TUBB2A, TUBB3, TUBB4A, TUBB4B, TUBB6, TUBG1, TUFM, TXN, U2AF2, UBAP2L, UBASH3A,
UBASH3B, UBB, UBC, UBE2S, UBE2V2, UBE4B, UCHL1, UCK2, UMPS, UNC80, UROD, USP2, USP31, USP34, USP8, USP9X, UTP15, VAC14, VAPA, VARS1, VAV1, VAV2, VAV3, VPS13A, VPS33B,
VRK1, WAS, WASF3, WASL, WBP2, WDR26, WDR6, WIPI2, WWC2, XIAP, XPO1, XPO4, XPO5, XPO6, XPO7, XPOT, XRCC5, XRN2, XRRA1, YAP1, YARS1, YBX1, YES1, YTHDF1, YWHAB,
YWHAE, YWHAQ, YWHAZ, ZAP70, ZBTB14, ZBTB22, ZC3H4, ZC3HAV1, ZFR, ZFYVE21, ZFYVE28, ZMYM4, ZNF114, ZNF510, ZNF516, ZNF573, ZW10, ZZZ3
